GO term: organ or tissue specific immune response
Species: Rattus norvegicus
Database: Gene Ontology annotations
Description: An immune response taking place in an organ or tissues such as the liver, brain, mucosa, or nervous system tissues.
Identifier: GO:0002251
Synonyms: immune response in organ or tissue
Parent terms: is a immune response
Child terms with annotated genes: immune response in brain or nervous system (1); hepatic immune response (1); mucosal immune response (56)
Aspect: biological process
Evidence codes: ISO sequence orthology

Genes annotated directly (3):
- Cfh (complement factor H): acts upstream of or within, ISO
- Trex1 (three prime repair exonuclease 1): acts upstream of or within, ISO
- Umod (uromodulin): acts upstream of or within, ISO

Further genes annotated to more specific terms (57):
Apoa4, Bpifb1, Camp, Cd160, Cldn2, Defa3, Defb1, Defb10, Defb11, Defb37, Defb38, Defb39, Defb9, Ear1, Ear1l1, Epg5, Fau, Ffar2, Ffar3, Gp2, H2bc12, H2bc12l1, H2bc14, H2bc18, H2bc21,
H2bc27, H2bc3, H2bc4, H2bc6, H2bc8, H2bc9, H2bcl1, H2bcl2, H3c13, H3c15, Hist1h2bg, Hist1h2bo, Hist1h2bq, Hist3h2ba, Ifnlr1, Il4, Il6, LOC100361866, LOC120097727, Ltf, Nod2, Otud7b, Pigr, Pla2g1b, Prdm16,
Rab17, Rnase17, Rnase3, Rorc, Rpl39, Sftpd, Zbtb46
